GO term: U3 snoRNA binding
Species: Sus scrofa
Database: Gene Ontology annotations
Description: Binding to a U3 small nucleolar RNA.
Identifier: GO:0034511
Parent terms: is a snoRNA binding
Aspect: molecular function
Evidence codes: IBA biological aspect of ancestor; IEA electronic annotation; ISS sequence or structural similarity

Genes annotated directly (9):
- DHX37 (DEAH-box helicase 37): enables, IEA
- ISG20 (interferon stimulated exonuclease gene 20): enables, IEA; ISS
- PDCD11 (programmed cell death 11): enables, IBA
- PRKDC (protein kinase, DNA-activated, catalytic subunit): enables, IEA
- RRP9 (ribosomal RNA processing 9, U3 small nucleolar RNA binding protein): contributes to, IEA | enables, IEA; IBA
- TBL3 (transducin beta like 3): enables, IBA
- UTP25 (UTP25 small subunit processome component): enables, IEA; IBA
- UTP6 (UTP6 small subunit processome component): enables, IBA
- XRCC5 (X-ray repair cross complementing 5): enables, IEA
